hsa-miR-4800-3p
Homo sapiens, Enrichr library TargetScan microRNA 2017

Set type: predicted targets of a microRNA
Resource: http://www.targetscan.org/

Genes (292):
KIF1C, STEEP1, VPS29, POP4, RNASE9, JMY, IRS2, UCK1, PRDM16, COL5A2, IPMK, PRDM12, HAPLN1, AEN, PRPS1, RALBP1, UCN2, CFL2, GLS, SCN4A, ZC3H6, CCSAP, ASCC3, MALT1, CNNM4,
PTPN3, TENT4A, PLAT, ATXN1L, ASB7, KIAA0232, RFXAP, LMAN2, PASK, UBE2R2, PNRC2, CAPN7, ANKH, SLC9A2, ADRA1A, SCRT1, BTBD1, FCER1G, HIPK2, SEMA3E, CRX, FAM20C, GPR180, FAM43B, GDAP1L1,
SNAP29, SLC7A1, SEC61A2, UBN2, TMEM184A, GNAZ, DAPP1, TNFRSF19, THAP9, LLPH, ZNF860, EPPIN, DFFA, C1QTNF2, POU2F2, NR2E3, NR2C1, CAT, FGFRL1, SLC24A1, GPR55, SYK, RIOK1, ABCB5, ATP6V1B2,
SAMD12, BAZ2A, RREB1, UBE2G2, SPPL2B, SS18L1, FRMPD4, MEF2C, KDM5A, TRIM25, RNF216, SLC6A17, LSM4, NRXN3, OAS3, GAS7, PCDHB11, AUTS2, PINK1, GALNT16, MYADM, ZNF740, DHX32, AIDA, MAK16,
TULP4, JPH3, NAV1, DLX3, BIVM, TRIOBP, GPAT3, ATXN2, PARVA, TOX3, NADK2, B4GALT1, TMX3, MTMR9, TRPM8, PADI1, FOXL2, GPD1L, MYO5B, GUCD1, GRID2IP, CDC34, SLC24A3, SCN4B, MYLK4,
RALB, SSTR1, ITPRIPL2, ADORA1, OSMR, NLRC3, DLGAP2, PRSS54, CEP68, SPRY4, USP6NL, BTN3A2, GPR88, PSD4, ABI1, ITSN1, MATK, FOXO1, MS4A7, KLHL42, FAM110A, ZNF639, SLC9A6, CBX5, ANGPTL7,
DISC1, ZNF688, ARHGEF10, SOX11, GLP1R, PRMT6, TNFRSF10D, GLDC, WNT5A, DYNC1LI2, USP37, KIFC1, PLAA, TSPAN9, P3H1, HAS3, HTRA1, MYT1, KAZN, TBC1D24, CARHSP1, TUFM, PNPO, FOXF2, KCNH1,
LRRC3, SLC7A8, BICRAL, RAD18, NPAP1, CDC42, SETD7, CERKL, GABRR1, ZKSCAN1, ARHGAP19, PHYHIPL, NIN, ZNF346, CDON, BCL2, KAT7, STAT6, ITM2B, PHIP, DNMT3B, CACNG8, RRM1, PRDX2, ADAM32,
TNFSF12-TNFSF13, STK32A, DICER1, RBPMS, TOM1L2, UPF1, FAM133A, NUMA1, HSPG2, WIPI2, LAT2, IL17A, MPZL2, ANK3, POC1B-GALNT4, HTT, RGS3, CYTH3, NIP7, BAZ2B, MBIP, CD83, ST8SIA4, PRKCA, ZNF814,
PARP14, LGSN, ZNF667, SLC34A2, UAP1L1, ICAM1, NDUFA5, VCAN, CLEC2D, HES7, LRCH1, DHCR7, VASH1, FZR1, POLR3H, TRPM3, UST, MEIOC, VANGL1, APH1B, RETREG1, YPEL3, MGRN1, ARHGEF7, ZNF609,
KLHL24, PRR23C, ESR2, USP31, ANKRD52, EGLN3, DNAJB3P, ETAA1, RRP15, PLEKHG4B, UGGT1, CCDC93, NFAM1, ALDH1A3, DSC2, GATA6, PURB, MBL2, RNF4, ABL2, SFXN1, COMMD6, LINC02915, ZNF282, VIPR2,
TUSC1, DPF3, FH, FBXL12, GK5, SLC6A1, TNFSF13, RNF150, ITIH5, P2RY14, ACSF3, CENPP, VPS45, E2F3, LMTK2, EGLN1, GALNT4
